Organism: Drosophila melanogaster
Source: Gene Ontology annotations
Aspect: biological process
Evidence codes: IGI genetic interaction; IMP mutant phenotype; ISS sequence or structural similarity; TAS traceable author statement

Genes annotated directly (5):
- CG8520 (uncharacterized protein): involved in, ISS
- ClpP (Caseinolytic protease proteolytic subunit): involved in, TAS PMID:28814717; IGI with Lon PMID:30374414
- ClpX (Caseinolytic protease chaperone subunit): involved in, TAS PMID:28814717
- Lon (Lon protease): involved in, IMP PMID:30374414
- YME1L (YME1 like ATPase): involved in, IMP PMID:26160069

GO term: mitochondrial protein quality control
The chemical reactions and pathways resulting in the breakdown of misfolded proteins in the mitochondrion, which are targeted for degradation.
Identifier: GO:0141164
Parent terms: is a protein quality control for misfolded or incompletely synthesized proteins
